# rhombomere 3 development

Organism: Rattus norvegicus
Source: Gene Ontology annotations
Aspect: biological process
Evidence codes: ISO sequence orthology

The process whose specific outcome is the progression of rhombomere 3 over time, from its formation to the mature structure. Rhombomeres are transverse segments of the developing rhombencephalon. Rhombomeres are lineage restricted, express different genes from one another, and adopt different developmental fates. Rhombomeres are numbered in anterior to posterior order.

Genes annotated directly: acts upstream of or within, ISO (4):
- Hoxa1 (homeobox A1)
- Hoxb2 (homeobox B2)
- Egr2 (early growth response 2)
- Hoxa2 (homeobox A2)

Identifier: GO:0021569
Parent terms: is a rhombomere development
Child terms with annotated genes: rhombomere 3 morphogenesis (2)
